ZFP36L1 (ZFP36 like 1 zinc finger CCCH-type)
Homo sapiens, TFLink, small- and large-scale evidence

Targets (60):
PAMR1, METTL26, RAB11A, NCOA7, B4GAT1, PLXDC1, PPP6R3, NDUFS7, CFAP418, VARS2, SLC27A4, GTF2H4, TIA1, ALOXE3, PSMB3, PCGF2, LTA4H, SUGT1, KNL1, H4C1, MCRIP2, WBP4, ILF2, RPS29, SMARCC2,
TRIM41, VPS53, TRIM7, RNASE4, MYNN, PHF12, PIPOX, PPEF1, RNF130, ZNF839, SACM1L, LRP3, MAP1LC3B, HCFC1, FBXO31, LASP1, PLEKHG2, DPP9, SRP68, HJV, HMGN4, SHF, BCAR3, ANG, FMC1,
POLG, POLR3E, VEGFA, HES7, SLC7A2, HSPA6, RNASE11, PRMT5, AGBL5, C2orf42
